# positive regulation of Fc-gamma receptor signaling pathway involved in phagocytosis

Organism: Homo sapiens
Source: Gene Ontology annotations
Aspect: biological process
Evidence codes: IEA electronic annotation; ISS sequence or structural similarity

Any process that activates or increases the frequency, rate or extent of Fc-gamma receptor signaling pathway involved in phagocytosis.

Genes annotated directly (1):
- APPL2 (adaptor protein, phosphotyrosine interacting with PH domain and leucine zipper 2): involved in, ISS; IEA

Identifier: GO:1905451
Synonyms: positive regulation of Fc gamma receptor-dependent phagocytosis; positive regulation of Fc-gamma receptor signalling pathway involved in phagocytosis; positive regulation of Fcgamma receptor-mediated phagocytosis; positive regulation of IgG-mediated phagocytosis; up regulation of Fc gamma receptor-dependent phagocytosis; up regulation of Fc-gamma receptor signaling pathway involved in phagocytosis
Parent terms: is a positive regulation of phagocytosis; is a positive regulation of Fc receptor mediated stimulatory signaling pathway
Regulates: positively regulates Fc-gamma receptor signaling pathway involved in phagocytosis
